Organism: Homo sapiens
Source: Harmonizome dataset GeneRIF Biological Term Annotations
Set type: biological term
Association: gene-biological term associations from literature-supported statements describing functions of genes
Measurement: association by literature curation

Genes (12):
KMO, NGF, BDNF, HTR2A, NCAN, DAOA, ICAM1, CCK, ZNF804A, MIR134, VCAM1, NFIA

Gene set: mania
A major affective disorder marked by severe mood swings (manic or major depressive episodes) and a tendency to remission and recurrence.. A major affective disorder marked by severe mood swings (manic or major depressive episodes) and a tendency to remission and recurrence (MeSH). (Experimental Factor Ontology, EFO_0000289)
